GO term: hepatocyte growth factor binding
Species: Canis lupus familiaris
Database: Gene Ontology annotations
Description: Binding to a hepatocyte growth factor.
Identifier: GO:0036458
Synonyms: HGF binding
Parent terms: is a growth factor binding
Aspect: molecular function
Evidence codes: IEA electronic annotation

Genes annotated directly (1):
- SRPX2 (sushi repeat containing protein X-linked 2): enables, IEA
